protein deacetylation
Danio rerio, Gene Ontology annotations

The removal of an acetyl group from a protein amino acid. An acetyl group is CH3CO-, derived from acetic [ethanoic] acid.

Identifier: GO:0006476
Synonyms: protein amino acid deacetylation
Parent terms: is a protein deacylation
Child terms with annotated genes: tubulin deacetylation (1)
Aspect: biological process
Evidence codes: ISS sequence or structural similarity

Genes annotated directly (1):
- sirt2 (sirtuin 2 (silent mating type information regulation 2, homolog) 2 (S. cerevisiae)): involved in, ISS

Shown not to apply (1):
- sirt5 (sirtuin 5): involved in, ISS
